# LEF1 (lymphoid enhancer binding factor 1)

Organism: Homo sapiens
Source: ChEA3, GTEx co-expression library
Content: the 300 genes whose expression follows the factor's most closely across GTEx samples

Co-expressed genes (300):
TCF7 PTPN7 SIRPG ICOS LINC00861 ITK TRAT1 UBASH3A CD3G PCED1B-AS1 TAGAP CD6 CORO7 ZNF101 LCK IKZF1 GPR18 CCR4 CD40LG LINC02325 CD2 DEF6 CD96 SCML4 LIMD2
ARHGAP45 CD3E TXK LINC02273 TBC1D10C TRAF3IP3 KCNA3 CD5 ARMH1 PCED1B LINC00402 IL2RG CD3D THEMIS SHISAL2A UNC119 GRAP2 ZAP70 IL12RB1 DHX34 EFHD2 TACC3 DENND1C ZNF831 SAMD3
ACAP1 MBOAT7 SNX20 TNFSF8 CD247 PIK3R5 KIF21B FMNL1 GPR171 TIGIT HBB CD8B FOXP3 GRK6 AKNA CD37 LSP1 ITGAL FGD3 CXorf65 HLA-B RASAL3 HBA2 VAV1 CD244
CD28 PATL2 ADAM8 PIK3CD ARHGAP9 CACNA1C-AS2 RAC2 SKAP1 PYHIN1 CHST11 ARID3B MDS2 INPP5D RUBCNL AOAH ANXA2R PSTPIP1 STK10 HCST CD7 GP5 CCND3 ITGB2-AS1 ARHGAP30 BIN2
ARHGAP25 LCP2 LINC02481 PIK3CG CARD11 SPNS3 LY9 FYB1 CRLF3 LTB GMIP LAPTM5 CYTIP ZBP1 RNF166 MAP4K2 SASH3 CEACAM3 GPSM3 TMIGD2 HSH2D WAS PTPRC CORO1A TBX21
DOK2 ANKRD13D SAP25 GZMM CTLA4 NCR1 DENND2D ARHGAP4 PREX1 GPR132 PTPRCAP KLRK1 PILRA JAK3 STK4 NLRC3 CD300LB PARVG TTC16 LPAR2 TSPAN32 SLA2 CD300A SIRPG-AS1 PLCB2
PRMT2IP SIPA1 TRAPPC14 GIMAP2 LINC00528 ARRB2 ITGB2 THEMIS2 GPR65 PRAM1 FCN1 COTL1 TSPOAP1-AS1 HBD CASP8 MYO1F DUS2 KLRD1 GZMK ZNF746 CXCR5 MEI1 MEFV NCR3 TOR2A
FASLG LINC01891 CCDC159 CD53 FERMT3 XPO6 C16orf54 APOBEC3G FCHO1 ZDHHC18 LST1 ADGRE3 LILRA1 CNPY3 SLFN12L KRT72 CDC42SE1 CYTH4 LRCH4 GRAP SLAMF6 HLA-A LINC00299 STRADA GTSCR1
NDOR1 LRRC25 LYN NCF1 ATG3 TMC6 APOBEC3D ARAP1 TBC1D10B CYRIB SIGLEC7 SH2D1A SELPLG NCF2 CFP ABHD16B RELT CHRM3-AS2 JAML DEDD2 NME8 EMB LINC00877 NCF1B ZNF200
KLRB1 RIPOR2 PFKFB4 ICAM3 MYO1G NINJ1 WIPF1 CX3CR1 C11orf21 PADI4 STK17B UNC13D PSENEN RGS19 FCRL6 PLEK SH2D2A RHOH C3orf62 RUNX3 CARD9 DPEP2 PPP6R1 NCF1C MTMR3
ARHGAP15 PHOSPHO1 SIGLEC5 DOCK2 NFYA CEACAM21 EVI2B RPS6KA1 APOBR TMC8 LINC02361 CXCR4 CTSS ITGAX RINL CCR3 SIT1 CCR5 CDKN2D LAT2 DNAH17 MFNG CD300LF SIGLEC14 PTPN6
DOK3 TREM1 CYBB RIN3 SOWAHD P2RY8 ARRDC5 CD300C CD101 RNASET2 GFI1B IL27RA SUSD3 CTSW RAB4B NT5DC4 SLC26A8 CSK NARF S100Z ITGAM NPL APOBEC3A ANKRD55 SIRPB1
